protein dimerization activity
Homo sapiens, miEAA, miRPathDB GO Molecular function mature

microRNAs (18):
hsa-miR-214-3p, hsa-miR-199a-5p, hsa-miR-760, hsa-miR-29b-3p, hsa-miR-138-5p, hsa-miR-21-5p, hsa-miR-5004-3p, hsa-miR-6822-3p, hsa-miR-210-3p, hsa-miR-155-5p, hsa-miR-451a, hsa-miR-1276, hsa-miR-146a-3p, hsa-miR-34a-5p, hsa-miR-125a-5p, hsa-miR-29a-3p, hsa-miR-223-3p, hsa-miR-34c-5p
